# RIOK1 (RIO kinase 1)

Organism: Homo sapiens
Source: KEA3, PhosphoNetworks.rawKSI library
Content: substrates found on protein microarrays (PhosphoNetworks)

Substrates (150):
- ABI2 (abl interactor 2)
- ACAP2 (ArfGAP with coiled-coil, ankyrin repeat and PH domains 2)
- AGFG2 (ArfGAP with FG repeats 2)
- AK2 (adenylate kinase 2)
- AKT3 (AKT serine/threonine kinase 3)
- ANKRD1 (ankyrin repeat domain 1)
- ARAP1 (ArfGAP with RhoGAP domain, ankyrin repeat and PH domain 1)
- ASAP2 (ArfGAP with SH3 domain, ankyrin repeat and PH domain 2)
- ASCC1 (activating signal cointegrator 1 complex subunit 1)
- ASPSCR1 (ASPSCR1 tether for SLC2A4, UBX domain containing)
- BARX1 (BARX homeobox 1)
- CC2D1A (coiled-coil and C2 domain containing 1A)
- CD99L2 (CD99 molecule like 2)
- CHGB (chromogranin B)
- CNOT10 (CCR4-NOT transcription complex subunit 10)
- CPTP (ceramide-1-phosphate transfer protein)
- CRIP2 (cysteine rich protein 2)
- CRY1 (cryptochrome circadian regulator 1)
- CSDC2 (cold shock domain containing C2)
- CSDE1 (cold shock domain containing E1)
- CSRP1 (cysteine and glycine rich protein 1)
- CSRP2 (cysteine and glycine rich protein 2)
- CSRP3 (cysteine and glycine rich protein 3)
- CTTN (cortactin)
- DDX42 (DEAD-box helicase 42)
- DDX50 (DExD-box helicase 50)
- EIF2AK2 (eukaryotic translation initiation factor 2 alpha kinase 2)
- EIF4A2 (eukaryotic translation initiation factor 4A2)
- EIF4A3 (eukaryotic translation initiation factor 4A3)
- EIF4B (eukaryotic translation initiation factor 4B)
- EIF4ENIF1 (eukaryotic translation initiation factor 4E nuclear import factor 1)
- EIF4H (eukaryotic translation initiation factor 4H)
- ENO1 (enolase 1)
- ETF1 (eukaryotic translation termination factor 1)
- ETV7 (ETS variant transcription factor 7)
- EXOSC1 (exosome component 1)
- EXOSC3 (exosome component 3)
- EXOSC7 (exosome component 7)
- EZH1 (enhancer of zeste 1 polycomb repressive complex 2 subunit)
- FAM110D (family with sequence similarity 110 member D)
- FIP1L1 (factor interacting with PAPOLA and CPSF1)
- FOXN3 (forkhead box N3)
- GPBP1L1 (GC-rich promoter binding protein 1 like 1)
- GTF2IRD2 (GTF2I repeat domain containing 2)
- HAGH (hydroxyacylglutathione hydrolase)
- HHAT (hedgehog acyltransferase)
- HIRIP3 (HIRA interacting protein 3)
- HLCS (holocarboxylase synthetase)
- HMGN3 (high mobility group nucleosomal binding domain 3)
- HNRNPH3 (heterogeneous nuclear ribonucleoprotein H3)
- HNRNPK (heterogeneous nuclear ribonucleoprotein K)
- HSFY1 (heat shock transcription factor Y-linked 1)
- ID4 (inhibitor of DNA binding 4)
- IRF3 (interferon regulatory factor 3)
- KCNIP1 (potassium voltage-gated channel interacting protein 1)
- KHDC4 (KH domain containing 4, pre-mRNA splicing factor)
- KHDRBS2 (KH RNA binding domain containing, signal transduction associated 2)
- LARP7 (La ribonucleoprotein 7, transcriptional regulator)
- LAS1L (LAS1 like ribosome biogenesis factor)
- LIG1 (DNA ligase 1)
- LRRFIP1 (LRR binding FLII interacting protein 1)
- LZTFL1 (leucine zipper transcription factor like 1)
- MAGEB6 (MAGE family member B6)
- MBNL3 (muscleblind like splicing regulator 3)
- MDM2 (MDM2 proto-oncogene)
- MDM4 (MDM4 regulator of p53)
- MLX (MAX dimerization protein MLX)
- MRPL10 (mitochondrial ribosomal protein L10)
- MYRF (myelin regulatory factor)
- NANOS1 (nanos C2HC-type zinc finger 1)
- NCAPG (non-SMC condensin I complex subunit G)
- NCBP2 (nuclear cap binding protein subunit 2)
- NDUFB4 (NADH:ubiquinone oxidoreductase subunit B4)
- NELFA (negative elongation factor complex member A)
- NEUROD1 (neuronal differentiation 1)
- NIPBL (NIPBL cohesin loading factor)
- NRIP2 (nuclear receptor interacting protein 2)
- NUDT3 (nudix hydrolase 3)
- NUP35 (nucleoporin 35)
- PAGE4 (PAGE family member 4)
- PAXBP1 (PAX3 and PAX7 binding protein 1)
- PINX1 (PIN2 (TERF1) interacting telomerase inhibitor 1)
- PIR (pirin)
- PKNOX1 (PBX/knotted 1 homeobox 1)
- POP7 (POP7 ribonuclease P/MRP subunit)
- POU6F1 (POU class 6 homeobox 1)
- PPIE (peptidylprolyl isomerase E)
- PPP1R13L (protein phosphatase 1 regulatory subunit 13 like)
- PPP1R8 (protein phosphatase 1 regulatory subunit 8)
- PQBP1 (polyglutamine binding protein 1)
- PRKAR1A (protein kinase cAMP-dependent type I regulatory subunit alpha)
- PSMA6 (proteasome 20S subunit alpha 6)
- PSMC3 (proteasome 26S subunit, ATPase 3)
- PSPC1 (paraspeckle component 1)
- R3HDM2 (R3H domain containing 2)
- RBM17 (RNA binding motif protein 17)
- RBM38 (RNA binding motif protein 38)
- RNASEH2C (ribonuclease H2 subunit C)
- RNF114 (ring finger protein 114)
- RPA2 (replication protein A2)
- RSBN1 (round spermatid basic protein 1)
- RUNX1T1 (RUNX1 partner transcriptional co-repressor 1)
- RUVBL2 (RuvB like AAA ATPase 2)
- SARS1 (seryl-tRNA synthetase 1)
- SLC4A1AP (solute carrier family 4 member 1 adaptor protein)
- SMPX (small muscle protein X-linked)
- SNF8 (SNF8 subunit of ESCRT-II)
- SNRNP70 (small nuclear ribonucleoprotein U1 subunit 70)
- SNUPN (snurportin 1)
- SOX10 (SRY-box transcription factor 10)
- SPEG (striated muscle enriched protein kinase)
- SRA1 (steroid receptor RNA activator 1)
- SRRM3 (serine/arginine repetitive matrix 3)
- SRXN1 (sulfiredoxin 1)
- SSBP3 (single stranded DNA binding protein 3)
- SSBP4 (single stranded DNA binding protein 4)
- SSX2 (SSX family member 2)
- STIP1 (stress induced phosphoprotein 1)
- TBC1D10B (TBC1 domain family member 10B)
- TBX20 (T-box transcription factor 20)
- TDP2 (tyrosyl-DNA phosphodiesterase 2)
- TERF2IP (TERF2 interacting protein)
- TOX (thymocyte selection associated high mobility group box)
- TRIM28 (tripartite motif containing 28)
- TRIP10 (thyroid hormone receptor interactor 10)
- TRIR (telomerase RNA component interacting RNase)
- TSC22D4 (TSC22 domain family member 4)
- UBE2A (ubiquitin conjugating enzyme E2 A)
- UBE2K (ubiquitin conjugating enzyme E2 K)
- UBXN1 (UBX domain protein 1)
- UTP18 (UTP18 small subunit processome component)
- WDR45B (WD repeat domain 45B)
- XPA (XPA, DNA damage recognition and repair factor)
- XRCC1 (X-ray repair cross complementing 1)
- XRCC4 (X-ray repair cross complementing 4)
- YWHAH (tyrosine 3-monooxygenase/tryptophan 5-monooxygenase activation protein eta)
- ZBTB4 (zinc finger and BTB domain containing 4)
- ZC3H7A (zinc finger CCCH-type containing 7A)
- ZCCHC8 (zinc finger CCHC-type containing 8)
- ZHX1 (zinc fingers and homeoboxes 1)
- ZHX3 (zinc fingers and homeoboxes 3)
- ZMAT2 (zinc finger matrin-type 2)
- ZMYM3 (zinc finger MYM-type containing 3)
- ZNF221 (zinc finger protein 221)
- ZNF280D (zinc finger protein 280D)
- ZNF428 (zinc finger protein 428)
- ZNF765 (zinc finger protein 765)
- ZNF784 (zinc finger protein 784)
- ZSCAN20 (zinc finger and SCAN domain containing 20)
- ZYX (zyxin)
